Organism: Homo sapiens
Source: Enrichr library Rummagene signatures
Set type: gene sets mined from supplementary tables of open-access papers
Resource: https://rummagene.com/

Labelled up (26):
- CAMK2D (calcium/calmodulin dependent protein kinase II delta)
- CD84 (CD84 molecule)
- CEP55 (centrosomal protein 55)
- CSRP2 (cysteine and glycine rich protein 2)
- DAPK1 (death associated protein kinase 1)
- DUSP6 (dual specificity phosphatase 6)
- GAB2 (GRB2 associated binding protein 2)
- GAB4 (GRB2 associated binding protein family member 4)
- GAD1 (glutamate decarboxylase 1)
- ID2 (inhibitor of DNA binding 2)
- IFT80 (intraflagellar transport 80)
- IKZF2 (IKAROS family zinc finger 2)
- IL3 (interleukin 3)
- MAP2K6 (mitogen-activated protein kinase kinase 6)
- MBOAT7 (membrane bound acylglycerophosphatidylinositol O-acyltransferase MBOAT7)
- NDFIP2 (Nedd4 family interacting protein 2)
- NRP2 (neuropilin 2)
- PDE9A (phosphodiesterase 9A)
- PHLDA1 (pleckstrin homology like domain family A member 1)
- RAB30 (RAB30, member RAS oncogene family)
- SLC39A8 (solute carrier family 39 member 8)
- SMAD2 (SMAD family member 2)
- SMC4 (structural maintenance of chromosomes 4)
- SOCS1 (suppressor of cytokine signaling 1)
- TBC1D4 (TBC1 domain family member 4)
- ZBTB38 (zinc finger and BTB domain containing 38)

Gene list: PMC3526425-1471-2164-13-572-S3.xlsx-Th2 Specific Genes Th2 up-Motif
Study: PMC3526425
